# SSC1

Organism: Saccharomyces cerevisiae
Source: YeastEnrichr library PPI Hubs BioGRID 2018
Set type: interaction partners of the named gene

Genes (563):
MRP7, COQ3, ADH2, IMP2, RMD9, ATP5, MRPL9, CYS4, MIG1, AAG1, SPO14, LSC2, COX4, MGE1, ARG8, PMT1, RSM22, TIM21, ASM4, UBP3, ORC1, RTN1, MRPL28, MGR2, DSN1,
PRX1, TEF2, RSM27, SCP160, AIM17, RPL40B, RPS17A, RIP1, RPN11, CYT1, TOM70, YMR209C, OMA1, FRA1, OXA1, SIP1, RPS29B, AIM45, COQ9, RMD1, MRPL13, RSM26, CBP6, GEP5, AIM32,
TMA46, PHB2, HSP82, PBP1, KGD4, SHM1, NDI1, GZF3, RPL27B, MSC3, SBP1, MRPL24, ATP14, SEC10, CIT1, YHB1, SSQ1, SNF4, ADH3, RSP5, MRH4, MRPL38, SSA4, CAF20, MAE1,
ENO1, AIM36, FAR7, MRPL23, ATP16, YOR131C, GRX2, YTA12, MSY1, YGR126W, MRP13, MRPL10, CDC28, NFU1, VMA1, MRX12, TIM44, BOL3, HXT6, ETR1, SDH2, EIS1, NDE1, RPS15, AIM41,
PAM16, MRPL1, SGV1, ECM10, TMA10, SSC1, NDE2, MHP1, CBP2, QCR8, SDH1, MRPL19, ATP6, ATP22, OSH2, YME2, GGC1, CDC33, ATP2, BBC1, COQ6, SSB1, ARG2, BUD2, MRPL15,
MIR1, IDP1, GPC1, TRM3, CHO2, LYS4, MIX17, CYR1, NAP1, FZO1, RDL1, PET123, RSM23, PET54, NUP60, ICL2, MRPL35, COT1, VRP1, RPS31, SAC1, MCX1, ATP17, PDL32, PPA2,
KGD2, HMG1, CIR2, RML2, PUF2, TIM17, DPH2, OYE2, GPD2, COX15, AIM46, TOM20, SDH9, MRPL50, XDJ1, RGI2, SPT7, OM14, MRPS17, MRPL3, MRPL4, MCR1, POS5, MOB2, POM152,
JID1, MME1, TOM40, HSP42, HSP78, CBP3, GRX5, AAC1, MMT2, MDJ2, BAT1, SSA1, CLD1, SUS1, COX1, BEM2, ATP7, MRPL20, IMG2, VBA4, DPC25, ALD4, YME1, REX2, CMC2,
ALD5, TMA108, IRA2, EMP47, VNX1, CCM1, YML6, DUF1, HER2, SWS2, LEU4, SLM5, NPA3, TIM50, MRPL7, ILV6, SMT1, MRPL51, YCK3, MRPS16, ATP1, SSB2, HSP10, MSS51, WBP1,
QCR10, ATP19, CDC19, MRPL37, ATP4, BNA3, RSM28, TIF4631, OPY1, NMD3, ISU1, HSP104, AI1, PMC1, COX2, MRPL11, ISU2, RPL40A, RSM25, HSP60, SSH1, KGD1, MDJ1, LYS12, MID1,
ATP12, RPG1, NUF2, RPL23A, MEF2, SRO9, SEF1, MGR1, GCN5, RPS29A, TEF1, ATP15, UBC, PDH1, MBA1, NUP145, COX6, PTK2, ODC1, MRX19, MRPS12, COQ4, MRPL8, JIP4, LAS17,
RCF2, TUF1, MRPL40, BOL1, YOR385W, YPL113C, FAA1, YNR021W, DPA10, MSS116, VTC4, RPL23B, TCB3, ILV2, MRPL32, ABF2, CYC1, RPO41, MTF2, PXA1, MRPL31, MRP49, POM34, AIM23, LSC1,
DLD2, ZRT3, SEC31, IMO32, RSM24, BAT2, TFB4, INH1, MSC2, CMR1, COQ1, MRPL49, AIM9, MRPL16, PTC5, MSC6, PIL1, LEU9, LPD1, ATP25, VAC8, MAS1, SAM50, MRPL17, RPS26A,
NAT2, RPS17B, MRPL22, AEP2, RLP7, SOV1, PET9, YNL208W, AGX1, IST2, NAB2, CAT5, PHB1, YPK2, FMC1, MRX9, RPM2, NIS1, FMP16, TOM1, MIC60, MCO14, TGL5, HEM1, VID24,
ISD11, PYK2, SIP2, IGO1, MRPS8, MIX14, DUG1, TIM23, MHR1, STE7, MRPL36, MRPS35, APE2, CAT2, PET100, ATP10, HXT7, MDM38, YPF1, QCR2, NPR1, MST1, RPL27A, PDA1, PMP1,
VPS1, AST1, RPS26B, SNF1, POR1, SDH5, DPC29, MRP51, RPL2B, SDH6, COR1, FPK1, MIS1, YLH47, PHO8, SVL3, MOT3, COX5A, DLD1, PKP2, RIM101, ATG19, CIR1, GPD1, RCI37,
AIM25, CIT3, PIM1, RPL2A, ACO1, SUP35, HTB1, Q0255, AIM24, MRPS9, AFG1, COX20, MRP1, TDH3, RSM7, AGE1, OCT1, FAR10, TIM9, PUT1, AEP3, MRP4, CSE4, TDH2, SPB4,
DPL1, HRK1, PKP1, ARG5, ROM2, SDH4, FOL3, IDP2, MHO1, NUP100, MMR1, SSA2, CBR1, ZRG17, ADA2, DPC7, MGR3, ALT1, CBK1, STE11, PAB1, MRPL33, MMT1, YGR266W, SEC3,
MDH1, BIO2, PUF3, DPI8, RPS18A, ATP3, ILV3, HFD1, YRA1, IFM1, PAM18, FAR8, MRPS28, VAR1, ILV5, MRPL25, MRPS5, MNP1, PDB1, FMP10, ZRC1, FMP23, SDH8, COX9, FBA1,
MDM36, RTK1, ACH1, GAL83, EAP1, RDL2, YCK1, PMA2, YHM2, COX13, TDH1, ATP11, SAP1, MRX1, QRI7, MIA40, TIM54, YCK2, MSD1, LIP5, ZIM17, IDP3, MRPL6, QCR6, COQ5,
NR3C1, TCB1, NMA1, CYM1, CCP1, SAM35, OLI1, IDH1, HEM15, STT4, UBI4, COQ8, ILV1, ECM29, SNX3, SEC28, YFH1, MAM33, MRP20, PMA1, IDH2, AAC3, GLC7, NAM9, FIS1,
DHH1, FUM1, ACO2, FMP32, MSE1, GTF1, PAL2, SOD2, MTG2, UTH1, MRPS18, FMP46, UBP9, RPS18B, GUT2, YPK1, RIB4, RIM1, AIM39, SFC1, ERV1, HBT1, PNC1, HTB2, YKE4,
QCR7, YGR237C, GCV3, PUT7, RSM10, OM45, RTN2, KKQ8, AFG3, LSP1, TES1, NMA2, RPL32
